sodium-independent organic anion transport
Danio rerio, Gene Ontology annotations

The directed, sodium-independent, movement of organic anions into, out of or within a cell, or between cells, by means of some agent such as a transporter or pore.

Identifier: GO:0043252
Parent terms: is a transmembrane transport
Aspect: biological process
Evidence codes: IBA biological aspect of ancestor

Genes annotated directly: involved in, IBA (6):
- slco1d1 (solute carrier organic anion transporter family, member 1D1)
- slco1f2 (solute carrier organic anion transporter family, member 1F2)
- slco1f4 (solute carrier organic anion transporter family, member 1F4)
- slco3a1a (solute carrier organic anion transporter family member 3A1a)
- slco3a1b (solute carrier organic anion transporter family member 3A1b)
- slco5a1a (solute carrier organic anion transporter family member 5A1a)
